distal myopathy 3
Mus musculus, Alliance of Genome Resources disease annotations

A distal myopathy that is characterized by adult onset of slowly progressive distal muscular weakness and atrophy affecting the upper and lower limbs, leading to difficulties using the hands and walking difficulties and that has significant linkage to 2 distinct regions on chromosomes 8p22-q11 and 12q13-q22 and that has material basis in heterozygous mutation in the HNRNPA1 gene on chromosome 12q13.

Identifier: DOID:0111189
Synonyms: distal muscular dystrophy 3; distal myopathy type 3; FINNISH UPPER LIMB-ONSET DISTAL MYOPATHY; MPD3
Parent terms: is a autosomal dominant disease; is a distal myopathy
Evidence codes: IEA electronic annotation

Associated genes (1):
- Hnrnpa1 (heterogeneous nuclear ribonucleoprotein A1): implicated via orthology, IEA based on HNRNPA1 (Hsa)
